ZNF214 (zinc finger protein 214)
Homo sapiens, ChIP-Atlas target genes

Method: ChIP-seq peaks within 5 kb of the transcription start site, averaged over public experiments; at most 1,000 genes are listed

Genes ranked by mean peak score (133):
LIF, ESRRA, CATSPERZ, MTRNR2L1, NIPSNAP1, GTPBP6, COL23A1, YES1, TSPYL2, ARHGAP26, TTC39C, LOC102724652, CRYAA, SYNE1, CTDP1, DUX4, FRG2C, CCDC200, PLTP, IFFO1, TEX19, PLEC, HIPK4, POLR2J3, RASL11A,
USP17L22, USP17L20, CNOT3, SNRNP48, PLEKHA3, TTC1, RNF34, LINGO1, CDON, IFI44L, BTN3A1, CYP4F11, NPDC1, ENTPD2, TLCD5, GNB3, NDUFS7, FRG2, MYLK4, FAM219B, RSPH4A, FCMR, VWA7, CASC3, USP22,
SLC7A2, ZBTB43, ANK2, E2F6, ACTN2, GAGE12J, GAGE12G, GAGE12D, ASB6, HERC5, FFAR2, GALM, CABP1, BAHCC1, NOL6, ATP2B4, SMG6, ZNF790, A2ML1, SCD5, OPRL1, LKAAEAR1, STAT6, GBA1, UTP18,
MBTD1, CCL20, RABGAP1L, BAZ2A, ZNF829, ZNF568, TICRR, SH3BP4, ZNF773, TTC14, RND1, MYL6B, KCTD7, PFN3, FSCN2, NTN5, ERAP1, COL6A1, SPDYE18, ZFP36, PLEKHG2, GPR137, ASGR2, PARP10, CCDC187,
SPAAR, IFNAR1, ADGRG1, MTO1, ARSA, ITPKC, COQ8B, GCK, SPSB1, GAGE7, GAGE6, GAGE5, GAGE4, GAGE12I, GAGE12F, GAGE12B, SIRT4, CD300A, ZNF566, COMMD4, BORCS6, SLC22A7, CAPNS1, ZNF527, PLK5,
PLD3, C19orf47, WNT7B, ZNF383, FXYD7, FXYD1, RAB7B, POLR2J2
